ribonucleotide catabolic process
Homo sapiens, Harmonizome dataset GO Biological Process Annotations 2015

The chemical reactions and pathways resulting in the breakdown of a ribonucleotide, a compound consisting of ribonucleoside (a base linked to a ribose sugar) esterified with a phosphate group at either the 3' or 5'-hydroxyl group of the sugar. (Gene Ontology, GO_0009261)

Link: http://amigo.geneontology.org/amigo/term/GO:0009261
Set type: biological process

Genes (28):
- AMPD3 (adenosine monophosphate deaminase 3)
- ENTPD4 (ectonucleoside triphosphate diphosphohydrolase 4)
- HINT1 (histidine triad nucleotide binding protein 1)
- HPRT1 (hypoxanthine phosphoribosyltransferase 1)
- ITPA (inosine triphosphatase)
- MLYCD (malonyl-CoA decarboxylase)
- NT5E (5'-nucleotidase ecto)
- NUDT16 (nudix hydrolase 16)
- NUDT18 (nudix hydrolase 18)
- NUDT7 (nudix hydrolase 7)
- NUDT9 (nudix hydrolase 9)
- PDE10A (phosphodiesterase 10A)
- PDE11A (phosphodiesterase 11A)
- PDE1A (phosphodiesterase 1A)
- PDE1B (phosphodiesterase 1B)
- PDE2A (phosphodiesterase 2A)
- PDE3A (phosphodiesterase 3A)
- PDE3B (phosphodiesterase 3B)
- PDE4A (phosphodiesterase 4A)
- PDE4B (phosphodiesterase 4B)
- PDE4C (phosphodiesterase 4C)
- PDE4D (phosphodiesterase 4D)
- PDE5A (phosphodiesterase 5A)
- PDE7A (phosphodiesterase 7A)
- PDE7B (phosphodiesterase 7B)
- PDE8A (phosphodiesterase 8A)
- PDE8B (phosphodiesterase 8B)
- PRTFDC1 (phosphoribosyl transferase domain containing 1)
